# Positive regulators of bmp signaling pathway (BMP-P)

Organism: Drosophila melanogaster
Source: FlyBase signaling pathways

Members (21):
cbt cmpy cv cv-2 cv-d dally faf Gli I-2 lili Lis-1 lqf magu NiPp1 nord Ote Pngl sog srw tld tok

Identifier: FBgg0001094
Parent terms: subgroup of Bmp signaling pathway (BMP-MAD)
